Organism: Mus musculus
Source: miEAA, miRTarBase mature

microRNAs (7):
mmu-miR-148b-3p, mmu-miR-3473c, mmu-miR-148a-3p, mmu-miR-152-3p, mmu-miR-1960, mmu-miR-3473d, mmu-miR-674-5p

microRNA set: Naip5
